C-5 sterol desaturase activity
Mus musculus, Gene Ontology annotations

Catalysis of the reaction: 5,7,24(28)-ergostatrienol + O2 + NADPH = 5,7,22,24(28)-ergostatetraenol + 2 H2O + NADP+.

Identifier: GO:0000248
Synonyms: sterol-C5-desaturase activity
Parent terms: is a sterol desaturase activity
Aspect: molecular function
Evidence codes: IBA biological aspect of ancestor; IEA electronic annotation; ISO sequence orthology

Genes annotated directly (1):
- Sc5d (sterol-C5-desaturase): enables, IBA; ISO; IEA
